Organism: Homo sapiens
Source: Probes & Drugs

Targets (12):
- VSIR (V-set immunoregulatory receptor): cellular pActivity 5.28
- FBXO3 (F-box protein 3): biochemical pActivity 5.4
- SARM1 (sterile alpha and TIR motif containing 1): cellular pActivity 6.82
- MDM2 (MDM2 proto-oncogene): biochemical pActivity 6.58
- MEN1 (menin 1): biochemical pActivity 4.45
- MAPT (microtubule associated protein tau): biochemical pActivity 4.95
- FFP: biochemical pActivity 6.3
- HTT (huntingtin): biochemical pActivity 6.05
- NPSR1 (neuropeptide S receptor 1): biochemical pActivity 5.5
- KMT2A (lysine methyltransferase 2A): biochemical pActivity 4.45
- ALDH1A1 (aldehyde dehydrogenase 1 family member A1): biochemical pActivity 5.0
- RORC (RAR related orphan receptor C): biochemical pActivity 4.75

Compound: NSC622608
